Organism: Homo sapiens
Source: Enrichr library Rummagene kinases
Set type: gene sets mined from supplementary tables of open-access papers
Resource: https://rummagene.com/

Genes (171):
ABCA1 ACACA ACSS2 ACTR2 ADAMTS16 ADGRF5 ADGRG2 AGTR1 AKR1C1 AKR1C2 AKR1C3 AKR1C4 AMMECR1L ANK2 ANO6 APOB ARCN1 ASPM ATL2 AZGP1 B4GALT6 BCKDHB BMI1 BMP7 BROX
CAPN6 CAPRIN1 CCNB2 CCND2 CD84 CDH12 CDH6 CDKN1B CELF4 CFH CHL1 CLIC6 COMMD3-BMI1 CYTH3 DACT2 DBNDD1 DDX3X DHFR DHFR2 DMRT2 DPP4 DPYSL2 EAF1 EDIL3 EGFL6
EIF4EBP2 ELOVL5 ENOX1 ENPEP EPB41 EPB41L4B F5 FADS1 FAM8A1 FASN FLT1 FRMD6 FTMT GJA1 GJE1 GOLM2 GPAM GPD1L GPR84 GSG1 GYS2 GZMB GZMH HAS2 HK2
HMMR HNRNPUL2 HRK HSD17B12 IGSF21 INPP5A INPP5B IPO8 KLF15 KRABD5 KRT27 LIN7A LIN7C LMAN1 LRRC17 MAPK14 MAPRE2 MOCS1 MPP7 MSMO1 MYO5A NAALAD2 NCOA2 NEK7 NIPA1
NRXN3 OCRL OPTC PCK1 PDK1 PDZD8 PEMT PER3 PERP PFKFB3 PGAM2 PGRMC1 POSTN PPP1R15B PPP3R1 PPP6R3 PRKAR1A PROK1 PRSS12 PRUNE1 PTP4A1 PTPN3 PTPRT RAPGEF4 RDH10
RNF157 RNF6 RXRG S100A1 S100A2 SERPINA3 SERPINA5 SLC25A25 SLC2A14 SLC2A3 SLC2A4 SLC30A6 SLC47A1 SLC47A2 SLC7A10 SPAG17 STEAP4 SYT17 TBL1X TBL1Y TF TMEM135 TMEM174 TNFAIP3 TNFRSF11B
TNFRSF12A TNMD TRIO TSPAN9 TSPYL1 TSPYL6 TWIST1 UBAP2L UBQLN1 UCHL1 USP38 UTS2B VEGFA VPS53 YES1 YOD1 ZFAND5 ZNF334 ZNF445 ZNF764 ZNF770

Gene set: PMC3046820-supp Db10-1270 DB101270SupplementaryData2.xls-Table 4S Adipose All IR Vs IS-Unnamed 1 INSR
Study: PMC3046820
